detection of mechanical stimulus involved in sensory perception of sound
Bos taurus, Gene Ontology annotations

The series of events involved in the perception of sound vibration in which the vibration is received and converted into a molecular signal.

Identifier: GO:0050910
Synonyms: detection of sound; hearing, sensory transduction of sound; perception of sound, detection of mechanical stimulus; perception of sound, sensory detection of mechanical stimulus; perception of sound, sensory transduction of mechanical stimulus; sensory detection of mechanical stimulus during perception of sound
Parent terms: is a nervous system process; is a detection of mechanical stimulus involved in sensory perception; part of sensory perception of sound
Aspect: biological process
Evidence codes: IBA biological aspect of ancestor; IEA electronic annotation; ISS sequence or structural similarity

Genes annotated directly (5):
- KCNQ1 (potassium voltage-gated channel subfamily Q member 1): involved in, IEA
- CHRNA10 (cholinergic receptor nicotinic alpha 10 subunit): involved in, IBA
- PTPRQ (protein tyrosine phosphatase receptor type Q): involved in, IBA
- KIT (KIT proto-oncogene, receptor tyrosine kinase): involved in, ISS
- TMC2 (transmembrane channel like 2): involved in, IBA; IEA
